Organism: Mus musculus
Source: Gene Ontology annotations
Aspect: biological process
Evidence codes: IDA direct assay; IEA electronic annotation; ISO sequence orthology

Genes annotated directly (3):
- Cd34 (CD34 antigen): involved in, IEA; ISO
- Isl1 (ISL1 transcription factor, LIM/homeodomain): involved in, IDA PMID:22727192
- Tslp (thymic stromal lymphopoietin): involved in, ISO

GO term: positive regulation of granulocyte colony-stimulating factor production
Any process that activates or increases the frequency, rate, or extent of production of granulocyte colony-stimulating factor.
Identifier: GO:0071657
Synonyms: positive regulation of colony stimulating factor 3 (granulocyte) production; positive regulation of CSF3 production; positive regulation of filgrastim production; positive regulation of G-CSF production; positive regulation of granulocyte colony stimulating factor production; positive regulation of lenograstim production
Parent terms: is a regulation of granulocyte colony-stimulating factor production; is a positive regulation of macrophage colony-stimulating factor production
Regulates: positively regulates granulocyte colony-stimulating factor production
